Organism: Mus musculus
Source: Alliance of Genome Resources curated wild-type expression (part 1 of 10)
Aspect: anatomical structure

Genes expressed here (4663):
- 0710001D07Rik: (TS28, RNA in situ) PMID:15226823
- 1700088E04Rik (RIKEN cDNA 1700088E04 gene): (TS28, knock-in reporter) PMID:24194600
- 1700128F08Rik: (TS27, RNA in situ) PMID:16033648
- 1810015C11Rik: (TS28, RNA in situ) PMID:16602821; (TS23, RNA in situ) PMID:16602821
- 2010015M23Rik: (TS27, RNA in situ) PMID:16033648
- 2310022B05Rik: (TS23, RNA in situ) PMID:21267068
- 2410002F23Rik: (TS28, RNA in situ) PMID:15226823; (TS28, RNA in situ) PMID:16602821; 1 more
- 2510002D24Rik: (TS28, RNA in situ) PMID:29571919; (TS27, RT-PCR) PMID:29571919; 4 more
- 2810037O22Rik: (TS28, RNA in situ) PMID:15226823
- 4833439L19Rik (RIKEN cDNA 4833439L19 gene): (TS23, RNA in situ) PMID:16602821; (TS28, RNA in situ) PMID:16602821
- 4921533I20Rik: (TS27, RNA in situ) PMID:16033648
- 4930507D05Rik: (TS23, RNA in situ) PMID:16602821; (TS28, RNA in situ) PMID:16602821
- 4930563E22Rik: (TS28, knock-in reporter) PMID:24194600
- 4933409K07Rik: (TS28, RNA in situ) PMID:16901643
- 4933427D14Rik: (TS28, knock-in reporter) PMID:24194600
- 4933427I04Rik: (TS27, RNA in situ) PMID:16033648
- 9130024F11Rik: (TS22, RNA in situ) PMID:14681479; (TS22, RNA in situ) PMID:17953485
- 9630010G10Rik: (TS23, RNA in situ) PMID:16602821; (TS28, RNA in situ) PMID:16602821
- A1cf: (TS27, RNA in situ) PMID:16033648
- A230006K03Rik: (TS28, RT-PCR) PMID:16404148
- A2m: (TS28, RNA in situ) PMID:16602821
- A330009N23Rik: (TS28, RNA in situ) PMID:16602821; (TS23, RNA in situ) PMID:16602821
- A330076H08Rik: (TS28, RNA in situ) PMID:16602821; (TS23, RNA in situ) PMID:16602821
- A930004D18Rik: (TS28, RNA in situ) PMID:15226823
- A930036K24Rik: (TS28, RNA in situ) PMID:15226823
- Aacs: (TS22, RNA in situ) PMID:14681479
- Aadac: (TS22, RNA in situ) PMID:14681479
- Aak1: (TS28, RNA in situ) PMID:15226823
- Aars1: (TS22, RNA in situ) PMID:14681479
- Aatf: (TS22, RNA in situ) PMID:14681479; (TS28, RNA in situ) PMID:16602821; 1 more
- AB041806: (TS28, RNA in situ) PMID:16602821; (TS23, RNA in situ) PMID:16602821
- Abca1 (ATP-binding cassette, sub-family A member 1): (TS22, RNA in situ) PMID:14681479; (TS28, knock-in reporter) PMID:24194600
- Abca2: (TS28, RT-PCR) PMID:22860215; (TS26, RT-PCR) PMID:22860215
- Abca3: (TS28, knock-in reporter) PMID:24194600
- Abcb1a: (TS28, RNA in situ) PMID:16602821; (TS23, RNA in situ) PMID:16602821; 1 more
- Abcb1b: (TS28, RNA in situ) PMID:16602821
- Abcb6 (ATP-binding cassette, sub-family B member 6): (TS23, RNA in situ) PMID:16602821; (TS28, RNA in situ) PMID:16602821
- Abcb7: (TS28, RNA in situ) PMID:16602821; (TS23, RNA in situ) PMID:16602821
- Abcb8: (TS28, RNA in situ) PMID:16602821
- Abcb9: (TS22, RNA in situ) PMID:14681479
- Abcc5: (TS22, RNA in situ) PMID:14681479
- Abcc9: (TS22, RNA in situ) PMID:14681479
- Abcd2: (TS22, RNA in situ) PMID:14681479
- Abcd3: (TS22, RNA in situ) PMID:14681479
- Abcd4: (TS22, RNA in situ) PMID:14681479
- Abcf1: (TS28, knock-in reporter) PMID:28542262
- Abcf2: (TS28, RNA in situ) PMID:15226823; (TS22, RNA in situ) PMID:14681479
- Abcg1: (TS22, RNA in situ) PMID:14681479; (TS28, RT-PCR)
- Abcg2 (ATP binding cassette subfamily G member 2 (Junior blood group)): (TS28, knock-in reporter) PMID:24194600
- Abcg4: (TS22, RNA in situ) PMID:14681479
- Abhd14a: (TS28, RNA in situ) PMID:15226823; (TS28, RT-PCR) PMID:14667578
- Abhd4: (TS23, RNA in situ) PMID:16602821; (TS28, RNA in situ) PMID:16602821
- Abhd5 (abhydrolase domain containing 5): (TS23, RNA in situ) PMID:16602821; (TS28, RNA in situ) PMID:16602821
- Abhd8: (TS28, knock-in reporter) PMID:24194600
- Abi1: (TS28, RNA in situ) PMID:10995551; (TS28, RT-PCR)
- Abi2: (TS28, RNA in situ) PMID:10995551
- Abitram: (TS28, knock-in reporter) PMID:24194600
- Abl1: (TS22, RNA in situ) PMID:14681479
- Abl2: (TS28, immunohistochemistry) PMID:9883720
- Abr: (TS23, RNA in situ) PMID:16602821; (TS28, RNA in situ) PMID:16602821
- Abracl: (TS22, RNA in situ) PMID:14681479
- Acaa1a: (TS22, RNA in situ) PMID:14681479
- Acaa2: (TS22, RNA in situ) PMID:14681479
- Acaca: (TS22, RNA in situ) PMID:14681479
- Acad11: (TS23, RNA in situ) PMID:16602821; (TS28, RNA in situ) PMID:16602821
- Acad8: (TS22, RNA in situ) PMID:14681479
- Acad9: (TS22, RNA in situ) PMID:14681479
- Acadl: (TS22, RNA in situ) PMID:14681479
- Acadm: (TS22, RNA in situ) PMID:14681479; (TS23, RNA in situ) PMID:16602821; 2 more
- Acadsb: (TS22, RNA in situ) PMID:14681479
- Acadvl: (TS22, RNA in situ) PMID:14681479
- Acap1 (ArfGAP with coiled-coil, ankyrin repeat and PH domains 1): (TS28, knock-in reporter) PMID:24194600
- Acap3: (TS28, RNA in situ) PMID:27330119
- Acat2: (TS22, RNA in situ) PMID:14681479; (TS28, knock-in reporter) PMID:24194600
- Ace: (TS28, RT-PCR)
- Ache: (TS28, RT-PCR)
- Acin1: (TS27, RNA in situ) PMID:16033648
- Ackr1: (TS28, RNA in situ) PMID:16602821; (TS23, RNA in situ) PMID:16602821
- Ackr2: (TS28, RNA in situ) PMID:16602821; (TS23, RNA in situ) PMID:16602821
- Ackr3: (TS28, RNA in situ) PMID:16602821; (TS23, RNA in situ) PMID:16602821
- Ackr4: (TS23, RNA in situ) PMID:16602821; (TS28, RNA in situ) PMID:16602821
- Ackr5: (TS23, RNA in situ) PMID:16602821
- Acly: (TS28, knock-in reporter) PMID:14662765; (TS22, RNA in situ) PMID:14681479
- Aco1: (TS22, RNA in situ) PMID:14681479
- Aco2: (TS22, RNA in situ) PMID:14681479; (TS23, RNA in situ) PMID:16602821; 1 more
- Acot1: (TS22, RNA in situ) PMID:14681479
- Acot2: (TS22, RNA in situ) PMID:14681479
- Acot3: (TS22, RNA in situ) PMID:14681479
- Acot4: (TS22, RNA in situ) PMID:14681479
- Acot7: (TS23, RNA in situ) PMID:16602821; (TS22, RNA in situ) PMID:14681479; 2 more
- Acox1 (acyl-Coenzyme A oxidase 1, palmitoyl): (TS22, RNA in situ) PMID:14681479
- Acp1: (TS23, RNA in situ) PMID:16602821; (TS22, RNA in situ) PMID:14681479; 1 more
- Acp2: (TS23, RNA in situ) PMID:16602821; (TS28, RNA in situ) PMID:16602821
- Acsbg1: (TS23, RNA in situ) PMID:16602821; (TS28, RNA in situ) PMID:16602821
- Acsf2: (TS28, knock-in reporter) PMID:24194600
- Acsl3 (acyl-CoA synthetase long-chain family member 3): (TS22, RNA in situ) PMID:14681479
- Acsl4: (TS27, immunohistochemistry) PMID:10675551; (TS28, immunohistochemistry) PMID:10675551
- Acsl6: (TS22, RNA in situ) PMID:14681479
- Acsm2: (TS28, knock-in reporter) PMID:24194600
- Acss1: (TS22, RNA in situ) PMID:14681479
- Acss2: (TS22, RNA in situ) PMID:14681479
- Acta1: (TS28, RT-PCR)
- Actc1: (TS22, RNA in situ) PMID:14681479; (TS28, RNA in situ) PMID:16602821; 1 more
- Actg1: (TS28, RNA in situ) PMID:16602821; (TS23, RNA in situ) PMID:16602821
- Actl6a: (TS23, RNA in situ) PMID:16602821; (TS28, RNA in situ) PMID:16602821
- Actr10: (TS22, RNA in situ) PMID:14681479
- Acvr1 (activin A receptor, type 1): (TS23, RNA in situ) PMID:16602821; (TS28, RNA in situ) PMID:16602821
- Acvr1b (activin A receptor, type 1B): (TS23, RNA in situ) PMID:16602821; (TS28, RNA in situ) PMID:16602821
- Acvr1c: (TS23, RNA in situ) PMID:16602821; (TS28, RNA in situ) PMID:16602821
- Acvr2a: (TS23, RNA in situ) PMID:16602821
- Acvr2b: (TS23, RNA in situ) PMID:16602821; (TS28, RNA in situ) PMID:16602821
- Acvrl1: (TS23, RNA in situ) PMID:16602821; (TS28, RNA in situ) PMID:16602821; 1 more
- Ada: (TS28, RT-PCR)
- Adad2 (adenosine deaminase domain containing 2): (TS27, RNA in situ) PMID:16033648
- Adam10: (TS28, RNA in situ) PMID:11032903; (TS25, RNA in situ) PMID:11032903
- Adam11 (a disintegrin and metallopeptidase domain 11): (TS28, RNA in situ) PMID:16602821; (TS28, knock-in reporter) PMID:24194600
- Adam2: (TS28, RT-PCR)
- Adam23: (TS28, knock-in reporter) PMID:24194600
- Adam5: (TS27, RNA in situ) PMID:16033648
- Adamts1: (TS22, RNA in situ) PMID:14681479
- Adamts4: (TS28, knock-in reporter); (TS28, knock-in reporter) PMID:24194600; 1 more
- Adar: (TS27, RNA in situ) PMID:16033648; (TS23, RNA in situ) PMID:16602821; 3 more
- Adarb1: (TS27, RNA in situ) PMID:16033648; (TS28, RNA in situ) PMID:16602821; 1 more
- Adarb2 (adenosine deaminase, RNA-specific, B2): (TS27, RNA in situ) PMID:16033648
- Adat1: (TS22, RNA in situ) PMID:14681479
- Adck2: (TS28, knock-in reporter) PMID:24194600
- Adcy1: (TS28, RNA in situ) PMID:15844169; (TS22, RNA in situ) PMID:16615126; 2 more
- Adcy2: (TS23, RNA in situ) PMID:16602821; (TS28, RNA in situ) PMID:16602821; 1 more
- Adcy3: (TS22, RNA in situ) PMID:16615126; (TS22, RNA in situ) PMID:14681479; 1 more
- Adcy4: (TS22, RNA in situ) PMID:14681479; (TS28, RT-PCR)
- Adcy5: (TS28, RNA in situ) PMID:16615126; (TS22, RNA in situ) PMID:14681479; 2 more
- Adcy6: (TS23, RNA in situ) PMID:16602821; (TS22, RNA in situ) PMID:14681479; 2 more
- Adcy7: (TS22, RNA in situ) PMID:14681479
- Adcy8: (TS28, RNA in situ) PMID:15844169
- Adcy9: (TS28, RNA in situ) PMID:16615126; (TS22, RNA in situ) PMID:14681479
- Adcyap1: (TS28, knock-in reporter) PMID:25071457
- Adcyap1r1 (adenylate cyclase activating polypeptide 1 receptor 1): (TS28, RT-PCR) PMID:8892388
- Adgra1: (TS28, knock-in reporter) PMID:24194600
- Adgrb2: (TS28, knock-in reporter); (TS28, knock-in reporter) PMID:24194600
- Adgre1 (adhesion G protein-coupled receptor E1): (TS27, immunohistochemistry) PMID:18612411; (TS28, immunohistochemistry) PMID:18612411; 2 more
- Adgre5: (TS28, knock-in reporter)
- Adgrl1 (adhesion G protein-coupled receptor L1): (TS23, RNA in situ) PMID:16602821; (TS28, RNA in situ) PMID:38713721; 1 more
- Adgrl2: (TS28, RNA in situ) PMID:38713721
- Adgrl3: (TS28, RNA in situ) PMID:38713721
- Adh5: (TS24, RT-PCR) PMID:24895131; (TS27, western) PMID:24895131; 7 more
- Adipor1 (adiponectin receptor 1): (TS28, knock-in reporter) PMID:24194600
- Adipor2: (TS28, knock-in reporter) PMID:24194600; (TS28, knock-in reporter)
- Adk: (TS22, RNA in situ) PMID:14681479; (TS28, RT-PCR)
- Adnp: (TS28, RNA in situ) PMID:16602821; (TS23, RNA in situ) PMID:16602821
- Adnp2: (TS28, RNA in situ) PMID:15226823
- Adora1: (TS28, RT-PCR); (TS28, knock-in reporter) PMID:24194600
- Adora2a (adenosine A2a receptor): (TS28, RT-PCR); (TS28, RNA in situ) PMID:16602821; 1 more
- Adora2b: (TS28, RNA in situ) PMID:16602821; (TS23, RNA in situ) PMID:16602821; 1 more
- Adora3: (TS28, RNA in situ) PMID:11749073
- Adra1b: (TS28, RNA in situ) PMID:16602821; (TS23, RNA in situ) PMID:16602821
- Adra2a: (TS28, RNA in situ) PMID:16602821; (TS23, RNA in situ) PMID:16602821
- Adra2b: (TS23, RNA in situ) PMID:16602821; (TS28, RNA in situ) PMID:16602821
- Adra2c: (TS28, RNA in situ) PMID:16602821; (TS23, RNA in situ) PMID:16602821
- Adrb1: (TS28, RT-PCR)
- Adrb2: (TS28, RNA in situ) PMID:16602821; (TS23, RNA in situ) PMID:16602821
- Adrb3: (TS23, RNA in situ) PMID:16602821; (TS28, RNA in situ) PMID:16602821
- Adsl: (TS28, RNA in situ) PMID:16602821; (TS23, RNA in situ) PMID:16602821; 1 more
- Adss2 (adenylosuccinate synthase 2): (TS22, RNA in situ) PMID:14681479
- Aff1: (TS22, RNA in situ) PMID:14681479
- Aff2: (TS28, RNA in situ) PMID:16602821; (TS28, RNA in situ) PMID:9467002; 2 more
- Aff3: (TS23, RNA in situ) PMID:16602821; (TS22, RNA in situ) PMID:14681479; 2 more
- Aff4: (TS22, RNA in situ) PMID:14681479
- Afg2a: (TS28, knock-in reporter) PMID:24194600
- Afg3l2: (TS27, RNA in situ) PMID:16033648
- Afmid (arylformamidase): (TS28, knock-in reporter) PMID:24194600
- Agap1: (TS28, RT-PCR) PMID:27713690; (TS23, RNA in situ) PMID:16602821; 1 more
- Agbl1: (TS23, RNA in situ) PMID:16602821; (TS28, RNA in situ) PMID:16602821
- Ager: (TS28, RT-PCR)
- Aggf1: (TS27, RNA in situ) PMID:16033648
- Agk: (TS22, RNA in situ) PMID:14681479
- Agl: (TS22, RNA in situ) PMID:14681479
- Ago2: (TS27, RNA in situ) PMID:16033648
- Ago3: (TS27, RNA in situ) PMID:16033648
- Ago4: (TS27, RNA in situ) PMID:16033648
- Agpat1: (TS28, knock-in reporter) PMID:24194600
- Agpat3: (TS22, RNA in situ) PMID:14681479
- Agpat5: (TS22, RNA in situ) PMID:14681479
- Agrn: (TS26, knock-in reporter) PMID:11018052; (TS28, RNA in situ) PMID:15226823
- Agt: (TS23, RNA in situ) PMID:16602821
- Agtpbp1: (TS23, RNA in situ) PMID:16602821; (TS28, RNA in situ) PMID:16602821
- Agtr1a: (TS23, RNA in situ) PMID:16602821; (TS28, RNA in situ) PMID:16602821
- Agtr2 (angiotensin II receptor, type 2): (TS28, RNA in situ) PMID:16602821
- Ahctf1: (TS23, RNA in situ) PMID:16602821; (TS28, RNA in situ) PMID:16602821
- Ahcy: (TS22, RNA in situ) PMID:14681479
- Ahcyl1: (TS22, RNA in situ) PMID:14681479
- Ahi1: (TS27, immunohistochemistry) PMID:18785627; (TS28, immunohistochemistry) PMID:18785627
- Ahr: (TS23, immunohistochemistry) PMID:8589437
- AI426330: (TS28, RNA in situ) PMID:15226823
- AI593442: (TS22, RNA in situ) PMID:14681479
- AI837181: (TS28, knock-in reporter) PMID:24194600
- Aif1: (TS26, immunohistochemistry) PMID:26964679; (TS28, immunohistochemistry) PMID:15748167; 2 more
- Aifm2: (TS23, RNA in situ) PMID:16602821; (TS28, RNA in situ) PMID:16602821
- Ajap1: (TS28, knock-in reporter) PMID:24194600
- Ak2 (adenylate kinase 2): (TS28, RT-PCR); (TS22, RNA in situ) PMID:14681479
- Ak3 (adenylate kinase 3): (TS22, RNA in situ) PMID:14681479
- Ak4: (TS28, RNA in situ) PMID:16602821; (TS22, RNA in situ) PMID:14681479; 1 more
- Akap1: (TS27, RNA in situ) PMID:16033648
- Akap10: (TS28, RNA in situ) PMID:16602821; (TS23, RNA in situ) PMID:16602821
- Akap11: (TS28, knock-in reporter) PMID:24194600
- Akap12: (TS28, RNA in situ) PMID:16602821; (TS23, RNA in situ) PMID:16602821
- Akap6: (TS28, RNA in situ) PMID:16602821; (TS23, RNA in situ) PMID:16602821
- Akap7: (TS28, immunohistochemistry) PMID:21224388
- Akap8: (TS23, RNA in situ) PMID:16602821; (TS28, RNA in situ) PMID:16602821; 1 more
- Akap8l: (TS23, RNA in situ) PMID:16602821; (TS28, RNA in situ) PMID:16602821
- Akap9: (TS23, RNA in situ) PMID:16602821; (TS28, RNA in situ) PMID:16602821
- Akip1: (TS28, knock-in reporter) PMID:24194600
- Akna (AT-hook transcription factor): (TS22, RNA in situ) PMID:14681479; (TS28, RNA in situ) PMID:16602821; 1 more
- Akr1a1: (TS22, RNA in situ) PMID:14681479
- Akr1b1: (TS22, RNA in situ) PMID:14681479
- Akr1b8: (TS28, knock-in reporter) PMID:24194600
- Akt1 (Akt serine/threonine kinase 1): (TS28, RNA in situ) PMID:16602821; (TS28, RNA in situ) PMID:9620559; 3 more
- Akt2: (TS28, RNA in situ) PMID:9620559; (TS28, RNA in situ) PMID:16602821; 1 more
- Akt3 (Akt serine/threonine kinase 3): (TS28, RNA in situ) PMID:16602821; (TS23, RNA in situ) PMID:16602821
- Alas2: (TS28, RT-PCR)
- Aldh18a1: (TS22, RNA in situ) PMID:14681479
- Aldh1a3: (TS22, RNA in situ) PMID:14681479
- Aldh2: (TS22, RNA in situ) PMID:14681479
- Aldh3a2: (TS22, RNA in situ) PMID:14681479
- Aldh4a1: (TS22, RNA in situ) PMID:14681479
- Aldh6a1: (TS23, RNA in situ) PMID:16602821; (TS28, RNA in situ) PMID:16602821
- Aldh7a1: (TS23, RNA in situ) PMID:16602821; (TS22, RNA in situ) PMID:14681479; 1 more
- Aldoa: (TS28, knock-in reporter) PMID:24194600; (TS22, RNA in situ) PMID:14681479
- Aldoc: (TS28, RNA in situ) PMID:24154525; (TS28, RNA in situ) PMID:16602821; 4 more
- Alg10: (TS28, knock-in reporter) PMID:24194600
- Alg11 (ALG11 alpha-1,2-mannosyltransferase): (TS28, knock-in reporter) PMID:24194600
- Alg14 (asparagine-linked glycosylation 14): (TS28, knock-in reporter) PMID:24194600
- Alg2: (TS22, RNA in situ) PMID:14681479; (TS28, knock-in reporter) PMID:24194600
- Alg3: (TS22, RNA in situ) PMID:14681479
- Alg8: (TS22, RNA in situ) PMID:14681479
- Alk (anaplastic lymphoma kinase): (TS23, RNA in situ) PMID:16602821; (TS28, RNA in situ) PMID:16602821
- Alms1: (TS28, RNA in situ) PMID:16602821; (TS23, RNA in situ) PMID:16602821
- Als2: (TS28, RNA in situ) PMID:16602821; (TS28, knock-in reporter) PMID:15686953; 2 more
- Alyref: (TS27, RNA in situ) PMID:16033648
- Alyref2: (TS27, RNA in situ) PMID:16033648
- Amd1: (TS22, RNA in situ) PMID:14681479
- Amd2: (TS22, RNA in situ) PMID:14681479
- Amhr2: (TS28, immunohistochemistry) PMID:26753790
- Amigo1: (TS23, RNA in situ) PMID:16602821; (TS28, RNA in situ) PMID:16602821; 1 more
- Ampd2: (TS28, knock-in reporter) PMID:24194600
- Anapc13: (TS28, knock-in reporter) PMID:24194600
- Anapc15: (TS28, knock-in reporter) PMID:24194600
- Angpt2 (angiopoietin 2): (TS28, RNA in situ) PMID:16602821; (TS23, RNA in situ) PMID:16602821
- Ank1 (ankyrin 1, erythroid): (TS28, RNA in situ) PMID:16602821
- Ank2: (TS23, RNA in situ) PMID:16602821; (TS28, RNA in situ) PMID:16602821
- Ankfy1: (TS27, RNA in situ) PMID:28588446
- Ankhd1: (TS27, RNA in situ) PMID:16033648
- Ankib1: (TS28, knock-in reporter) PMID:24194600
- Ankk1: (TS22, immunohistochemistry) PMID:27166167; (TS28, western) PMID:19853839
- Ankrd33b: (TS28, RNA in situ) PMID:15226823
- Ankrd54: (TS28, RNA in situ) PMID:16602821; (TS23, RNA in situ) PMID:16602821
- Anks3: (TS28, RNA in situ) PMID:15226823
- Ano10: (TS26, RNA in situ) PMID:19059364
- Anp32a: (TS22, RNA in situ) PMID:14681479
- Anp32e: (TS28, RNA in situ) PMID:15226823
- Anpep: (TS22, RNA in situ) PMID:14681479
- Anxa5: (TS28, RNA in situ) PMID:16602821; (TS28, RT-PCR)
- Anxa7: (TS28, immunohistochemistry) PMID:15819996
- Ap1ar: (TS28, knock-in reporter) PMID:24194600
- Ap1g1: (TS28, knock-in reporter) PMID:24194600
- Ap2b1: (TS28, RNA in situ) PMID:16602821; (TS22, RNA in situ) PMID:14681479; 1 more
- Ap2m1 (adaptor-related protein complex 2, mu 1 subunit): (TS22, RNA in situ) PMID:14681479
- Ap3b2: (TS28, immunohistochemistry) PMID:7671305; (TS28, RNA in situ) PMID:7671305
- Ap3d1: (TS28, RNA in situ) PMID:16602821; (TS23, RNA in situ) PMID:16602821
- Ap3s2: (TS28, knock-in reporter) PMID:24194600
- Ap4e1: (TS28, knock-in reporter) PMID:24194600
- Apba2: (TS22, RNA in situ) PMID:14681479
- Apbb1: (TS28, northern) PMID:8894693; (TS28, RNA in situ) PMID:8894693; 1 more
- Apc: (TS23, RNA in situ) PMID:21267068; (TS23, RNA in situ) PMID:16602821; 2 more
- Apc2: (TS28, RNA in situ) PMID:15018807; (TS23, RNA in situ) PMID:21267068
- Aph1a: (TS23, RNA in situ) PMID:16602821; (TS28, knock-in reporter) PMID:24194600; 1 more
- Aph1c: (TS28, knock-in reporter) PMID:24194600
- Api5: (TS28, RNA in situ) PMID:16602821; (TS23, RNA in situ) PMID:16602821
- Aplnr: (TS23, RNA in situ) PMID:16602821; (TS28, RNA in situ) PMID:16602821
- Aplp1 (amyloid beta precursor like protein 1): (TS23, RNA in situ) PMID:16602821; (TS28, RNA in situ) PMID:16602821
- Apobec3: (TS22, RNA in situ) PMID:14681479
- Apoc2: (TS28, RNA in situ) PMID:16602821; (TS23, RNA in situ) PMID:16602821
- Apod: (TS28, RNA in situ) PMID:16602821; (TS23, RNA in situ) PMID:16602821
- Apoe: (TS23, RNA in situ) PMID:16602821; (TS22, RNA in situ) PMID:14681479; 2 more
- App: (TS22, RNA in situ) PMID:14681479
- Aprt: (TS22, RNA in situ) PMID:14681479
- Aptx: (TS28, knock-in reporter) PMID:24194600
- Aqp11: (TS28, knock-in reporter) PMID:24194600
- Aqp4: (TS28, RT-PCR)
- Araf: (TS28, RNA in situ) PMID:15226823
- Arc: (TS27, RNA in situ) PMID:25450958; (TS23, RNA in situ) PMID:16602821; 1 more
- Arf1: (TS28, western) PMID:38227057; (TS28, western) PMID:27713690; 1 more
- Arf2: (TS28, western) PMID:38227057
- Arf3: (TS28, western) PMID:38227057; (TS22, RNA in situ) PMID:14681479
- Arf6: (TS23, RNA in situ) PMID:16602821; (TS27, western) PMID:20547133; 4 more
- Arfgef2: (TS27, RNA in situ) PMID:16320251; (TS28, RNA in situ) PMID:16320251
- Arfgef3: (TS23, RNA in situ) PMID:16602821; (TS28, RNA in situ) PMID:16602821
- Arg1: (TS28, RNA in situ) PMID:16602821; (TS23, RNA in situ) PMID:16602821; 1 more
- Arg2 (arginase type II): (TS22, RNA in situ) PMID:14681479
- Arhgap10: (TS28, RNA in situ) PMID:33482876; (TS27, RT-PCR) PMID:33482876; 2 more
- Arhgap11a: (TS22, RNA in situ) PMID:14681479
- Arhgap15: (TS28, RNA in situ) PMID:27713499
- Arhgap23: (TS28, knock-in reporter) PMID:24194600
- Arhgap27: (TS28, RNA in situ) PMID:15226823
- Arhgap33: (TS28, knock-in reporter) PMID:24194600; (TS28, RNA in situ) PMID:16777849
- Arhgap35: (TS28, western) PMID:11044403
- Arhgap44: (TS28, RNA in situ) PMID:16602821; (TS23, RNA in situ) PMID:16602821
- Arhgap5 (Rho GTPase activating protein 5): (TS28, RNA in situ) PMID:16602821; (TS23, RNA in situ) PMID:16602821; 2 more
- Arhgap8: (TS27, western) PMID:41862576; (TS28, western) PMID:41862576; 1 more
- Arhgdia (Rho GDP dissociation inhibitor alpha): (TS28, RNA in situ) PMID:16054116
- Arhgdig: (TS27, northern) PMID:16054116; (TS24, RNA in situ) PMID:16054116; 2 more
- Arhgef1: (TS28, western) PMID:27489999
- Arhgef10: (TS28, knock-in reporter) PMID:24194600
- Arhgef25: (TS23, RNA in situ) PMID:21267068
- Arhgef7: (TS28, RNA in situ) PMID:16602821; (TS23, RNA in situ) PMID:16602821
- Arhgef9: (TS28, RNA in situ) PMID:11168555
- Arid1a: (TS22, RNA in situ) PMID:14681479
- Arid1b: (TS22, RNA in situ) PMID:14681479
- Arid3a (AT-rich interaction domain 3A): (TS28, knock-in reporter) PMID:24194600
- Arih1: (TS28, RT-PCR) PMID:12834871
- Arl15: (TS28, knock-in reporter) PMID:24194600
- Arl3: (TS28, RNA in situ) PMID:15226823
- Arl4c: (TS28, RNA in situ) PMID:16602821; (TS23, RNA in situ) PMID:16602821
- Arl6ip1: (TS23, RNA in situ) PMID:16602821; (TS28, knock-in reporter) PMID:24194600; 1 more
- Arln: (TS28, RNA in situ) PMID:15226823
- Armc10: (TS28, RNA in situ) PMID:22569362
- Armcx1: (TS28, RNA in situ) PMID:22569362
- Armcx2: (TS28, RNA in situ) PMID:22569362
- Armcx3 (armadillo repeat containing, X-linked 3): (TS28, RNA in situ) PMID:22569362; (TS28, immunohistochemistry) PMID:22569362
- Armcx6: (TS28, RNA in situ) PMID:22569362
- Arnt: (TS23, RNA in situ) PMID:12502753; (TS25, RNA in situ) PMID:12502753; 1 more
- Arnt2: (TS23, RNA in situ) PMID:12502753; (TS27, RNA in situ) PMID:12502753; 1 more
- Arpc1a (actin related protein 2/3 complex, subunit 1A): (TS28, RNA in situ) PMID:16602821; (TS23, RNA in situ) PMID:16602821
- Arpc1b: (TS28, RNA in situ) PMID:16602821; (TS23, RNA in situ) PMID:16602821
- Arpc5l: (TS28, knock-in reporter) PMID:24194600
- Arpp21: (TS23, RNA in situ) PMID:16602821; (TS28, RNA in situ) PMID:16602821
- Arrb2: (TS28, knock-in reporter) PMID:24194600
- Arrdc1: (TS28, knock-in reporter) PMID:24194600
- Art1: (TS22, RNA in situ) PMID:14681479
- Artn: (TS28, RNA in situ) PMID:16602821; (TS23, RNA in situ) PMID:16602821
- Arvcf: (TS28, RT-PCR) PMID:14614146; (TS28, RNA in situ) PMID:16602821; 1 more
- Arx: (TS28, RT-PCR) PMID:11971879; (TS22, RNA in situ) PMID:17953485; 5 more
- Asah1: (TS23, RNA in situ) PMID:16602821; (TS28, RNA in situ) PMID:16602821
- Asb4: (TS22, RNA in situ) PMID:14681479
- Asb5: (TS23, RNA in situ) PMID:16602821; (TS28, RNA in situ) PMID:16602821
- Asb8: (TS28, knock-in reporter) PMID:24194600
- Ascc1: (TS27, RNA in situ) PMID:16033648
- Ascc2: (TS28, knock-in reporter) PMID:24194600
- Ascl1: (TS23, RNA in situ) PMID:15084498; (TS22, RNA in situ) PMID:14681479; 2 more
- Ascl2: (TS22, RNA in situ) PMID:14681479
- Asf1a: (TS28, knock-in reporter) PMID:24194600
- Asf1b: (TS28, RNA in situ) PMID:15226823
- Ash2l: (TS28, knock-in reporter) PMID:24194600
- Asl: (TS22, RNA in situ) PMID:14681479
- Aspa: (TS28, RNA in situ) PMID:16602821; (TS23, RNA in situ) PMID:16602821
- Aspm: (TS28, RNA in situ) PMID:16602821; (TS23, RNA in situ) PMID:16602821
- Asrgl1: (TS22, RNA in situ) PMID:14681479
- Ass1: (TS22, RNA in situ) PMID:14681479
- Astn1: (TS23, RNA in situ) PMID:16602821; (TS28, RNA in situ) PMID:16602821
- Astn2: (TS28, RNA in situ) PMID:16602821; (TS28, RNA in situ) PMID:20573900
- Atat1: (TS28, RNA in situ) PMID:23275437
- Atf2: (TS28, knock-in reporter) PMID:24194600
- Atf3: (TS28, RT-PCR)
- Atf5: (TS22, RNA in situ) PMID:14681479
- Atf6b: (TS22, RNA in situ) PMID:14681479
- Atf7: (TS28, RNA in situ) PMID:16602821; (TS23, RNA in situ) PMID:16602821
- Atf7ip (activating transcription factor 7 interacting protein): (TS28, RNA in situ) PMID:10777215
- Atg12: (TS28, RNA in situ) PMID:16602821; (TS23, RNA in situ) PMID:16602821
- Atg13: (TS28, knock-in reporter) PMID:24194600
- Atg16l1: (TS28, RNA in situ) PMID:16602821; (TS23, RNA in situ) PMID:16602821
- Atg3: (TS28, RNA in situ) PMID:16602821; (TS28, knock-in reporter) PMID:24194600; 1 more
- Atg4b: (TS23, RNA in situ) PMID:16602821; (TS28, RNA in situ) PMID:16602821
- Atg4c: (TS28, RNA in situ) PMID:16602821; (TS23, RNA in situ) PMID:16602821
- Atg4d (autophagy related 4D, cysteine peptidase): (TS28, RNA in situ) PMID:16602821; (TS23, RNA in situ) PMID:16602821
- Atg5: (TS23, RNA in situ) PMID:16602821; (TS28, RNA in situ) PMID:16602821
- Atg7 (autophagy related 7): (TS23, RNA in situ) PMID:16602821; (TS28, RNA in situ) PMID:16602821
- Atg9a: (TS28, western) PMID:31142229
- Atic: (TS22, RNA in situ) PMID:14681479; (TS28, RNA in situ) PMID:16602821
- Atm: (TS22, RNA in situ) PMID:14681479; (TS28, RNA in situ) PMID:16602821; 2 more
- Atmin: (TS28, RNA in situ) PMID:16602821; (TS23, RNA in situ) PMID:16602821
- Atn1 (atrophin 1): (TS28, knock-in reporter) PMID:24194600
- Atoh1: (TS28, RNA in situ) PMID:16602821
- Atp10a: (TS28, RNA in situ) PMID:11015572
- Atp11a: (TS23, RNA in situ) PMID:16602821; (TS28, RNA in situ) PMID:11015572; 1 more
- Atp1a1 (ATPase, Na+/K+ transporting, alpha 1 polypeptide): (TS28, western) PMID:26911348
- Atp1a2: (TS28, western) PMID:26911348; (TS22, RNA in situ) PMID:14681479; 1 more
- Atp1a3: (TS28, western) PMID:26911348; (TS28, knock-in reporter) PMID:24194600
- Atp1b1: (TS28, RNA in situ) PMID:16602821; (TS23, RNA in situ) PMID:16602821
- Atp1b2: (TS28, western) PMID:28373281
- Atp1b3: (TS28, RNA in situ) PMID:16602821
- Atp2a2: (TS28, knock-in reporter) PMID:24194600
- Atp2b3: (TS22, RNA in situ) PMID:14681479
- Atp5f1a: (TS22, RNA in situ) PMID:14681479
- Atp5f1b: (TS28, RNA in situ) PMID:16602821; (TS22, RNA in situ) PMID:14681479; 1 more
- Atp5f1c: (TS22, RNA in situ) PMID:14681479
- Atp5f1d: (TS22, RNA in situ) PMID:14681479
- Atp5if1: (TS23, RNA in situ) PMID:16602821; (TS28, RNA in situ) PMID:16602821
- Atp5mc3: (TS22, RNA in situ) PMID:14681479
- Atp5mf: (TS22, RNA in situ) PMID:14681479; (TS28, RNA in situ) PMID:16602821; 1 more
- Atp5mg: (TS28, knock-in reporter) PMID:24194600
- Atp5mk: (TS28, knock-in reporter) PMID:24194600
- Atp5pb (ATP synthase peripheral stalk-membrane subunit b): (TS22, RNA in situ) PMID:14681479
- Atp5pd: (TS22, RNA in situ) PMID:14681479
- Atp5pf: (TS22, RNA in situ) PMID:14681479
- Atp5po: (TS28, knock-in reporter) PMID:24194600
- Atp6ap2: (TS28, RNA in situ) PMID:15226823
- Atp6v0a1: (TS22, RNA in situ) PMID:14681479
- Atp6v0b: (TS22, RNA in situ) PMID:14681479
- Atp6v0c: (TS28, RNA in situ) PMID:16602821; (TS22, RNA in situ) PMID:14681479; 1 more
- Atp6v0d1: (TS28, RT-PCR)
- Atp6v0e: (TS22, RNA in situ) PMID:14681479
- Atp6v0e2: (TS22, RNA in situ) PMID:14681479
- Atp6v1a (ATPase, H+ transporting, lysosomal V1 subunit A): (TS22, RNA in situ) PMID:14681479
- Atp6v1d: (TS22, RNA in situ) PMID:14681479
- Atp6v1e1: (TS22, RNA in situ) PMID:14681479
- Atp6v1g1: (TS28, immunohistochemistry) PMID:12133826; (TS22, RNA in situ) PMID:14681479
- Atp6v1g2: (TS28, immunohistochemistry) PMID:12133826
- Atp6v1h: (TS22, RNA in situ) PMID:14681479
- Atp7b (ATPase, copper transporting, beta polypeptide): (TS22, RNA in situ) PMID:14681479
- Atp8a1 (ATPase phospholipid transporting 8A1): (TS28, RNA in situ) PMID:11015572; (TS22, RNA in situ) PMID:14681479; 1 more
- Atp8a2: (TS28, RNA in situ) PMID:11015572; (TS28, RNA in situ) PMID:20683487; 1 more
- Atp9a: (TS23, RNA in situ) PMID:16602821; (TS28, RNA in situ) PMID:16602821
- Atp9b: (TS28, RNA in situ) PMID:11015572
- Atr: (TS23, RNA in situ) PMID:16602821; (TS28, RNA in situ) PMID:16602821
- Atrip: (TS28, knock-in reporter) PMID:24194600
- Atrx: (TS27, RNA in situ) PMID:7874112
- Atxn10: (TS28, RNA in situ) PMID:16602821; (TS23, RNA in situ) PMID:16602821
- Atxn2: (TS28, immunohistochemistry) PMID:9668173
- Atxn7: (TS28, immunohistochemistry) PMID:12039035
- Aup1: (TS23, RNA in situ) PMID:16602821; (TS28, RNA in situ) PMID:16602821
- Aurkaip1: (TS22, RNA in situ) PMID:14681479
- Aurkb: (TS28, RT-PCR); (TS28, RNA in situ) PMID:15226823; 1 more
- Auts2: (TS24, RNA in situ) PMID:19948250; (TS27, immunohistochemistry) PMID:25519132; 3 more
- Avp: (TS22, RNA in situ) PMID:17953485; (TS22, RNA in situ) PMID:14681479
- Avpr1a: (TS23, RNA in situ) PMID:16602821; (TS28, RNA in situ) PMID:16602821
- Avpr1b: (TS23, RNA in situ) PMID:16602821; (TS28, RNA in situ) PMID:16602821
- Avpr2: (TS28, RNA in situ) PMID:16602821; (TS23, RNA in situ) PMID:16602821
- Axin1 (axin 1): (TS23, RNA in situ) PMID:21267068
- Axin2: (TS23, RNA in situ) PMID:21267068; (TS28, knock-in reporter) PMID:24194600; 1 more
- Axl: (TS28, RNA in situ) PMID:16602821; (TS23, RNA in situ) PMID:16602821
- Azi2: (TS28, RNA in situ) PMID:16602821; (TS23, RNA in situ) PMID:16602821
- B3galnt1 (UDP-GalNAc:betaGlcNAc beta 1,3-galactosaminyltransferase, polypeptide 1): (TS22, RNA in situ) PMID:14681479
- B3galt1: (TS28, northern) PMID:12633872
- B3galt2 (UDP-Gal:betaGlcNAc beta 1,3-galactosyltransferase, polypeptide 2): (TS28, knock-in reporter)
- B3galt5: (TS28, knock-in reporter)
- B3gat1: (TS28, RNA in situ) PMID:15939374
- B3gat2 (beta-1,3-glucuronyltransferase 2): (TS22, RNA in situ) PMID:14681479
- B3gnt2: (TS22, RNA in situ) PMID:14681479
- B4galnt1: (TS22, RNA in situ) PMID:14681479
- B4galt1 (UDP-Gal:betaGlcNAc beta 1,4- galactosyltransferase, polypeptide 1): (TS28, RT-PCR) PMID:12834871
- B4galt3: (TS22, RNA in situ) PMID:14681479
- B4galt6: (TS22, RNA in situ) PMID:14681479
- B930093H17Rik: (TS28, RNA in situ) PMID:15226823
- Baalc: (TS28, immunohistochemistry) PMID:15749074; (TS28, RNA in situ) PMID:16602821
- Babam2: (TS23, RNA in situ) PMID:16602821; (TS28, RNA in situ) PMID:16602821
- Bach1: (TS28, knock-in reporter) PMID:24194600; (TS22, RNA in situ) PMID:14681479
- Bad: (TS28, RT-PCR)
- Bag1 (BCL2-associated athanogene 1): (TS28, RT-PCR)
- Bahcc1: (TS28, RNA in situ) PMID:16602821; (TS23, RNA in situ) PMID:16602821
- Baiap2: (TS28, RNA in situ) PMID:16602821; (TS23, RNA in situ) PMID:16602821
- Bak1: (TS28, RNase protection) PMID:11278671; (TS28, RT-PCR) PMID:11278671; 1 more
- Bambi: (TS22, RNA in situ) PMID:14681479
- Bax: (TS23, RNA in situ) PMID:16602821; (TS28, RT-PCR); 1 more
- Baz1b (bromodomain adjacent to zinc finger domain, 1B): (TS28, RNA in situ) PMID:16602821; (TS23, RNA in situ) PMID:16602821
- Baz2a: (TS28, RNA in situ) PMID:16602821; (TS23, RNA in situ) PMID:16602821
- Bbc3: (TS28, RNA in situ) PMID:16602821
- Bbs1: (TS28, RNA in situ) PMID:16602821; (TS23, RNA in situ) PMID:16602821
- Bbs2: (TS23, RNA in situ) PMID:16602821; (TS28, RNA in situ) PMID:15226823; 1 more
- Bbs4: (TS28, RNA in situ) PMID:16602821; (TS28, knock-in reporter) PMID:24194600; 1 more
- Bbs7: (TS28, RNA in situ) PMID:16602821; (TS23, RNA in situ) PMID:16602821; 1 more
- Bbx: (TS24, immunohistochemistry) PMID:23852417; (TS22, immunohistochemistry) PMID:23852417
- BC005537: (TS23, RNA in situ) PMID:16602821; (TS28, RNA in situ) PMID:16602821
- BC005685: (TS27, RNA in situ) PMID:16033648
- BC006965: (TS23, RNA in situ) PMID:16602821; (TS28, RNA in situ) PMID:16602821
- BC031181: (TS28, RNA in situ) PMID:16602821; (TS23, RNA in situ) PMID:16602821

Structure: hippocampus
Identifier: EMAPA:32845
Parent terms: part of telencephalon; part of hippocampal formation
Child terms with annotated genes: hippocampus marginal layer (8); hippocampus ventricular layer (30); hippocampus region (623); fimbria hippocampus (45); hippocampus layer (362); hippocampus alveus (4)
